# Cerebral Hemorrhage

Organism: Mus musculus
Source: Rat Genome Database disease ontology annotations
Evidence codes: IAGP association of genotype and phenotype; IDA direct assay; IEP expression pattern; IMP mutant phenotype; ISO sequence orthology

Bleeding into one or both CEREBRAL HEMISPHERES including the BASAL GANGLIA and the CEREBRAL CORTEX. It is often associated with HYPERTENSION and CRANIOCEREBRAL TRAUMA.

Genes annotated directly (99):
- Abcb11 (ATP-binding cassette, sub-family B member 11): ISO from ClinVar PMID:12717091
- Ace (angiotensin I converting enzyme): ISO from ClinVar PMID:10099885; ISO from CTD PMID:15277638; ISO from ClinVar PMID:20093180
- Anxa1 (annexin A1): ISO PMID:16034371
- Apex1 (apurinic/apyrimidinic endonuclease 1): ISO PMID:15344903
- Apoe (apolipoprotein E): ISO PMID:19251191
- Aqp4 (aquaporin 4): ISO PMID:25545558
- Atp6v1a (ATPase, H+ transporting, lysosomal V1 subunit A): ISO PMID:30307711
- Bax (BCL2-associated X protein): ISO from CTD PMID:12721362
- Bcl2 (B cell leukemia/lymphoma 2): ISO from CTD PMID:12721362
- Bcl2l1 (BCL2-like 1): ISO from CTD PMID:12721362
- Bdnf (brain derived neurotrophic factor): ISO PMID:20818776
- Becn1 (beclin 1, autophagy related): ISO PMID:23884876
- Bnip3l (BCL2/adenovirus E1B interacting protein 3-like): ISO PMID:23771482
- C3 (complement component 3): ISO PMID:17114852
- Ca2 (carbonic anhydrase 2): ISO PMID:30307711
- Casp12 (caspase 12): treatment, ISO PMID:28544790
- Casp3 (caspase 3): ISO from CTD PMID:17971790 | ameliorates, ISO PMID:31376096 | treatment, ISO PMID:28096675
- Casp8 (caspase 8): ISO from CTD PMID:17971790 | treatment, ISO PMID:28096675
- Casp9 (caspase 9): treatment, ISO PMID:28096675
- Cd14 (CD14 antigen): ISO PMID:19534684
- Cd36 (CD36 molecule): IDA PMID:19064796
- Cfh (complement component factor h): severity, ISO PMID:21871809
- Cntf (ciliary neurotrophic factor): ISO from CTD PMID:11701153
- Col4a1 (collagen, type IV, alpha 1): IAGP PMID:16598045; ISO from OMIM; ISO from ClinVar PMID:16159887; 1 more
- Col4a2 (collagen, type IV, alpha 2): ISO from CTD; ISO from OMIM; ISO from ClinVar PMID:16199547 | susceptibility, ISO PMID:28954878
- Csf3 (colony stimulating factor 3 (granulocyte)): treatment, ISO PMID:19169816
- Cxcr4 (C-X-C motif chemokine receptor 4): treatment, ISO PMID:24955809
- Dag1 (dystroglycan 1): ISO PMID:25545558
- Dcx (doublecortin): ISO PMID:24144742
- Ddx3x (DEAD box helicase 3, X-linked): ISO from ClinVar PMID:25741868
- F13a1 (coagulation factor XIII, A1 subunit): ISO PMID:9550516
- F2 (coagulation factor II): severity, ISO PMID:21244583
- F7 (coagulation factor VII): ISO from CTD PMID:16671457 | treatment, ISO PMID:16671457
- F8 (coagulation factor VIII): ISO from ClinVar PMID:21883705
- Flt1 (FMS-like tyrosine kinase 1): ISO from CTD PMID:17888890; ISO PMID:17888890
- Fto (FTO alpha-ketoglutarate dependent dioxygenase): IEP PMID:34102854
- Gdnf (glial cell line derived neurotrophic factor): treatment, ISO PMID:21311297
- Gp6 (glycoprotein 6 platelet): ameliorates, IMP PMID:33556561
- Hmox1 (heme oxygenase 1): ISO from CTD PMID:12401953
- Hmox2 (heme oxygenase 2): ISO from CTD PMID:16459095
- Hp (haptoglobin): IMP PMID:20016097 | treatment, ISO PMID:20016097
- Iars2 (isoleucine-tRNA synthetase 2, mitochondrial): ISO from ClinVar PMID:25741868
- Ifnb1 (interferon beta 1, fibroblast): exacerbates, IMP PMID:29301581
- Il1b (interleukin 1 beta): ameliorates, ISO PMID:31376096
- Il1rn (interleukin 1 receptor antagonist): ISO PMID:22707991 | treatment, ISO PMID:14753487
- Il6 (interleukin 6): ameliorates, ISO PMID:31376096
- Ireb2 (iron responsive element binding protein 2): treatment, ISO PMID:29386206
- Itga2 (integrin alpha 2): ISO from ClinVar PMID:25741868
- Itga2b (integrin alpha 2b): ISO from CTD PMID:9445356
- Itgav (integrin alpha V): ISO from CTD PMID:9445356
- Itgb2 (integrin beta 2): IMP PMID:18615643
- Itgb3 (integrin beta 3): ISO from CTD PMID:9445356
- Kansl1 (KAT8 regulatory NSL complex subunit 1): ISO from ClinVar
- Kat6b (K(lysine) acetyltransferase 6B): ISO from ClinVar PMID:25741868
- Kdr (kinase insert domain protein receptor): ISO from CTD PMID:17888890
- Lcn2 (lipocalin 2): ISO PMID:23416150
- Map1lc3a (microtubule-associated protein 1 light chain 3 alpha): ISO PMID:23884876
- Mir126a (microRNA 126a): ameliorates, ISO PMID:32160957
- Mir140 (microRNA 140): ameliorates, ISO PMID:31376096
- Mir152 (microRNA 152): treatment, ISO PMID:31982825
- Mir23a (microRNA 23a): ISO PMID:29771433 | ameliorates, ISO PMID:33403590
- Mmp12 (matrix metallopeptidase 12): IAGP PMID:15654856
- Mmp2 (matrix metallopeptidase 2): ISO from CTD PMID:10698078
- Mmp3 (matrix metallopeptidase 3): ISO from CTD PMID:17971790
- Mmp9 (matrix metallopeptidase 9): IAGP PMID:17021183; ISO from CTD PMID:14630814
- Mpz (myelin protein zero): ISO from ClinVar PMID:10764043
- Mt1 (metallothionein 1): ISO PMID:16034371
- Mt2 (metallothionein 2): ISO PMID:16034371
- Mtor (mechanistic target of rapamycin kinase): treatment, ISO PMID:24602288
- Nf1 (neurofibromin 1): ISO from ClinVar PMID:11292340
- Nfkb1 (nuclear factor of kappa light polypeptide gene enhancer in B cells 1, p105): ISO PMID:17250675
- Nfkb2 (nuclear factor of kappa light polypeptide gene enhancer in B cells 2, p49/p100): ISO PMID:17250675
- Nfkbia (nuclear factor of kappa light polypeptide gene enhancer in B cells inhibitor, alpha): ISO PMID:20150961
- Notch1 (notch 1): ISO from ClinVar PMID:25741868
- Nppb (natriuretic peptide type B): ISO from CTD PMID:19803787
- Npy (neuropeptide Y): ISO PMID:15068713
- Nqo1 (NAD(P)H dehydrogenase, quinone 1): treatment, ISO PMID:29050310
- Nsd1 (nuclear receptor-binding SET-domain protein 1): ISO from ClinVar PMID:12464997
- Plat (plasminogen activator, tissue): ISO from CTD PMID:10501537 | severity, IMP PMID:25673638 | treatment, ISO PMID:12220690
- Plau (plasminogen activator, urokinase): ISO from CTD PMID:1265806
- Plod3 (procollagen-lysine, 2-oxoglutarate 5-dioxygenase 3): ISO from ClinVar PMID:25741868
- Pomc (pro-opiomelanocortin-alpha): ISO from CTD PMID:6254450
- Psen1 (presenilin 1): IAGP PMID:16079160
- Ptch1 (patched 1): ISO from ClinVar PMID:25637381
- Ptgs2 (prostaglandin-endoperoxide synthase 2): IEP PMID:21385433; ISO PMID:21385433
- Rad21 (RAD21 cohesin complex component): severity, ISO PMID:36538854
- Rela (Rela proto-oncogene, NFKB subunit): ISO PMID:17250675
- Relb (Relb proto-oncogene, NFKB subunit): ISO PMID:17250675
- S100b (S100 protein, beta polypeptide, neural): ISO from CTD PMID:19027832 | disease progression, ISO PMID:19505208
- Serpina3n (serine (or cysteine) peptidase inhibitor, clade A, member 3N): ISO PMID:12126519
- Serpinc1 (serine (or cysteine) peptidase inhibitor, clade C (antithrombin), member 1): ISO from CTD PMID:6636041
- Slc24a1 (solute carrier family 24 (sodium/potassium/calcium exchanger), member 1): ISO PMID:23564126
- Slc8b1 (solute carrier family 8 (sodium/lithium/calcium exchanger), member B1): ISO PMID:23564126
- Spp1 (secreted phosphoprotein 1): ISO from CTD PMID:20440599
- Sqstm1 (sequestosome 1): ISO PMID:23884876
- Thbs1 (thrombospondin 1): ISO PMID:20136391
- Thbs2 (thrombospondin 2): ISO PMID:20136391
- Tnf (tumor necrosis factor): ameliorates, ISO PMID:31376096
- Vegfa (vascular endothelial growth factor A): ISO from CTD PMID:17888890

Further genes annotated to more specific terms (13):
Ap1s1, App, Bace1, Cfhr1, Cnot1, Cul4b, Gabrb3, Gsn, mt-Tl1, Qars1, Sema6b, Tcf4, Zfp292

Identifier: DOID:9002676
Synonyms: Cerebral Brain Hemorrhage; Cerebral Brain Hemorrhages; Cerebral Hemorrhages; Cerebral Parenchymal Hemorrhage; Cerebral Parenchymal Hemorrhages; Cerebrum Hemorrhage
Parent terms: is a Intracranial Hemorrhages
Child terms with annotated genes: APP-related cerebral amyloid angiopathy (2); Intraventricular Hemorrhage (14); Basal Ganglia Hemorrhage (1)
